Regulator (lncRNA or gene): LSINCT5 (long stress-induced non-coding transcript 5)
Species: Homo sapiens
Database: LncTarD

Positively regulated targets (8):
- AKT1 (AKT serine/threonine kinase 1): Lung cancer, transcriptional regulation, chemosensitivity(-); PMID 33053528
- BCL2L1 (BCL2 like 1): Hepatocellular carcinoma, ceRNA(miR-4516), cancer progression(+);apoptosis process(-); PMID 30472720
- CASP1 (caspase 1): Chronic heart failure, apoptosis process(+); PMID 26323562
- HMGA2 (high mobility group AT-hook 2): Hepatocellular carcinoma, interact with protein, cancer progression(+); Endometrial cancer, cell proliferation(+);cell cycle(+);cell invasion(+);WNT/beta-catenin signaling pathway(+); PMID 30472720, 31632465
- IL1B (interleukin 1 beta): Chronic heart failure, apoptosis process(+); PMID 26323562
- NEAT1 (nuclear paraspeckle assembly transcript 1): Ovarian cancer, cell proliferation(+); Breast cancer, cell proliferation(+); PMID 21532345
- PSPC1 (paraspeckle component 1): Ovarian cancer, cell proliferation(+); Breast cancer, cell proliferation(+); PMID 21532345
- STAT3 (signal transducer and activator of transcription 3): Hepatocellular carcinoma, ceRNA(miR-4516), cancer progression(+);apoptosis process(-); PMID 30472720

Negatively regulated targets (1):
- APC (APC regulator of Wnt signaling pathway): Osteosarcoma, interact with protein, cell proliferation(+);cell migration(+);cell invasion(+);WNT/beta-catenin signaling pathway(+); PMID 30420287

Targets, other relation (1):
- MYCNOS-01: Urinary bladder cancer, protein stability, cancer progression(+);WNT/beta-catenin signaling pathway(+);epithelial to mesenchymal transition(+); PMID 29772237
